Hermansky-Pudlak syndrome 10
Saccharomyces cerevisiae S288C, Alliance of Genome Resources disease annotations

A Hermansky-Pudlak syndrome characterized by infantile onset of immunodeficiency, oculocutaneous albinism, and severe neurologic impairment, including severely delayed global development and intractable seizures that has material basis in homozygous mutation in the AP3D1 gene on chromosome 19p13.

Identifier: DOID:0061300
Synonyms: AP3D1-RELATED CONDITION; HPS10
Parent terms: is a Hermansky-Pudlak syndrome
Evidence codes: IEA electronic annotation

Associated genes (1):
- APL5 (Apl5p): implicated via orthology, IEA based on AP3D1 (Hsa)
